forelimb morphogenesis
Homo sapiens, Harmonizome dataset GO Biological Process Annotations

The process in which the anatomical structures of the forelimb are generated and organized. The forelimbs are the front limbs of an animal, e.g. the arms of a human. (Gene Ontology, GO_0035136)

Link: http://amigo.geneontology.org/amigo/term/GO:0035136
Set type: biological process
Association: gene-biological process associations from curated gene annotations
Measurement: association by literature curation

Genes (40):
ALDH1A2, ALX3, ALX4, CRABP2, CTNNB1, EN1, GDF5, HOXA11, HOXA13, HOXA9, HOXD10, HOXD11, HOXD9, IFT122, LNPK, LRP6, MECOM, MSX1, MSX2, NIPBL, OSR1, OSR2, RDH10, RPGRIP1L, RSPO2,
RUNX2, SALL1, SALL3, SHH, SHOX2, TBX3, TBX5, TFAP2A, TFAP2B, TWIST1, WNT3, WNT7A, WNT9A, ZBTB16, ZNF358
